LEP (AT5G13910)
Arabidopsis thaliana, AGRIS AtRegNet

DAP-seq targets, PMID 27203113 (500):
5PTASE13, AAE5, ABCB12, ACBP2, ACD1, ADT5, AFH14, AGP1, AGP4, AGT2, AHG2, AHL1, AMT2, AN, APRR2, APS1, ASA2, AT-HSFB2B, AT1G01540, AT1G02110, AT1G02810, AT1G04000, AT1G04445, AT1G04880, AT1G04930,
AT1G05270, AT1G05291, AT1G07750, AT1G11540, AT1G11930, AT1G12500, AT1G13820, AT1G14780, AT1G15830, AT1G15840, AT1G16510, AT1G18280, AT1G18680, AT1G19170, AT1G19320, AT1G19620, AT1G22490, AT1G22540, AT1G23040, AT1G23220, AT1G23390, AT1G26090, AT1G27090, AT1G27210, AT1G28390,
AT1G30800, AT1G32190, AT1G32740, AT1G33110, AT1G33250, AT1G35780, AT1G48750, AT1G49580, AT1G49900, AT1G54200, AT1G55890, AT1G56190, AT1G56390, AT1G56500, AT1G60075, AT1G61730, AT1G62240, AT1G63980, AT1G64380, AT1G65710, AT1G65950, AT1G67035, AT1G67570, AT1G67700, AT1G67860,
AT1G67865, AT1G68200, AT1G71280, AT1G71370, AT1G71695, AT1G71850, AT1G72790, AT1G72800, AT1G73320, AT1G74330, AT1G75000, AT1G75050, AT1G75960, AT1G77260, AT1G77855, AT1G78310, AT1G78410, AT1G78910, AT1G80130, AT1G80610, AT2G01008, AT2G01023, AT2G01410, AT2G01480, AT2G02061,
AT2G02370, AT2G04090, AT2G04190, AT2G05580, AT2G08986, AT2G11890, AT2G12770, AT2G15630, AT2G17860, AT2G18245, AT2G19572, AT2G20690, AT2G20920, AT2G21290, AT2G22270, AT2G23672, AT2G25130, AT2G25760, AT2G27260, AT2G27310, AT2G27580, AT2G31410, AT2G31585, AT2G32415, AT2G32600,
AT2G33320, AT2G33550, AT2G35430, AT2G35920, AT2G36950, AT2G37110, AT2G37510, AT2G37530, AT2G38070, AT2G38090, AT2G39851, AT2G40400, AT2G41750, AT2G42040, AT2G43235, AT2G43800, AT2G44255, AT2G45630, AT2G46490, AT2G47440, AT2G48080, AT3G01705, AT3G02740, AT3G03000, AT3G03890,
AT3G04140, AT3G04640, AT3G05570, AT3G06130, AT3G07120, AT3G07310, AT3G07540, AT3G07565, AT3G07910, AT3G09060, AT3G10720, AT3G11420, AT3G11591, AT3G11690, AT3G14067, AT3G15780, AT3G16280, AT3G16510, AT3G17950, AT3G18230, AT3G18930, AT3G18950, AT3G19100, AT3G21215, AT3G22968,
AT3G22970, AT3G23940, AT3G25240, AT3G27416, AT3G28330, AT3G28950, AT3G29300, AT3G33055, AT3G33058, AT3G33103, AT3G41761, AT3G41979, AT3G42940, AT3G43110, AT3G44140, AT3G44950, AT3G45230, AT3G45770, AT3G48240, AT3G48800, AT3G49370, AT3G50140, AT3G50790, AT3G52605, AT3G53840,
AT3G54630, AT3G55690, AT3G58630, AT3G59068, AT3G59300, AT3G60200, AT3G60320, AT3G60410, AT3G61180, AT3G61670, AT3G62570, AT4G00390, AT4G02100, AT4G02820, AT4G04925, AT4G06477, AT4G07950, AT4G11870, AT4G12450, AT4G13270, AT4G17790, AT4G17840, AT4G18670, AT4G21437, AT4G21820,
AT4G24970, AT4G25390, AT4G27350, AT4G29240, AT4G29310, AT4G31890, AT4G32030, AT4G33440, AT4G35240, AT4G36750, AT4G36988, AT4G37660, AT5G01670, AT5G03660, AT5G05090, AT5G06280, AT5G08540, AT5G09850, AT5G10060, AT5G10700, AT5G11550, AT5G13880, AT5G14690, AT5G14720, AT5G14730,
AT5G14920, AT5G15060, AT5G16860, AT5G17070, AT5G17350, AT5G19090, AT5G20870, AT5G22310, AT5G22850, AT5G23575, AT5G25800, AT5G26180, AT5G26622, AT5G26960, AT5G31787, AT5G31804, AT5G35660, AT5G43020, AT5G43590, AT5G44060, AT5G44540, AT5G45760, AT5G48560, AT5G49138, AT5G49280,
AT5G49840, AT5G50360, AT5G50450, AT5G53030, AT5G53850, AT5G54410, AT5G55060, AT5G55180, AT5G55580, AT5G57070, AT5G57080, AT5G57410, AT5G58520, AT5G60460, AT5G62080, AT5G62650, AT5G62720, AT5G64230, AT5G64320, AT5G65180, AT5G66440, AT5G66600, AT5G66770, AT5G67000, ATL5,
ATLP-1, ATPMEPCRD, ATRER1C1, ATX2, BAG1, BEN1, BMY2, BSK1, C/VIF2, CAO, CAT6, CIPK22, CIPK4, CKX4, CKX7, CLT3, COL5, CP33, CPK13, CRF1, CRF2, CRF5, CSLC04, CSLC12, CYP71B8,
DAA1, DBP1, DEAR3, E2F3, ECI1, EDD1, EDL3, ELC-Like, EMB1135, emb1796, EMB2219, EMB2421, ENODL17, ENODL19, ERF-1, ERF11, ERF12, ERF4, ERF6, FAC1, FBH4, FBL17, FOLT1, FRB1, ftsh10,
GAE2, GAE3, GATA9, GATL6, GATL7, GEK1, GH9B13, GIK, GLT1, GR, GR-RBP1, GRP2, GRP23, GRP7, GSL05, GSL1, HAG1, HAM2, HAM3, HAT9, HB22, HB27, HB34, HB5, HKL3,
HMT-1, HOS3-1, HRS1, HSF1, HSF4, IAA28, IBR10, IRX15-L, JAZ12, KAC2, KNAT3, KUF1, LACS6, LARP1c, LBD11, LBD4, LGT9, LOH1, LRP1, LRX3, LSH1, LZF1, MAP70-1, MAPKKK19, MC2,
MED22B, MEE9, MGT4, Mik, MIR777, MKK9, MKS1, MTO1, MYB12, NAC075, NAM, NCED9, NDL1, NF-YC13, NIMIN1, NP3, NRT2.5, NRT2.7, NTRA, NTRB, OFP1, OFP11, OFP13, OFP7, PAB8,
PAD4, PDE331, PDS1, PER64, PERK13, PERK5, PG1, PGDH, PHB3, Phox4, PHS1, PHT4;2, PHT4;3, PHYD, PIF4, PIL5, PIN4, PIR121, PLA-I{beta]2, PLC8, PLL2, PLP9, PLSP1, PME3, PSB27,
PSBP-1, PTAC17, PTP1, PUB25, PUB26, PXY, RALF23, RAP2.1, RAP2.10, RAP2.9, RBP47C, RBP47C', RHA3A, RHA3B, ROH1, RP1, RPL, RSW10, RUS1, SHW1, SK13, SK20, SNOR105, SOM, SOS5,
SP1L4, SPX3, SR1, STM, STN8, STP1, SYN1, TAAC, TAPX, TCP14, TCP2, TCP3, TCP4, TCP8, TRM25, TT5, TT7, TTA1, UBL5, UBP18, UGT89B1, XK-2, YUC8, ZFP6, ZIGA4
